# tracheal lateral trunk anterior branch primordium

Organism: Drosophila melanogaster
Source: FlyBase phenotype annotations (phenotypic class, or the anatomical structure affected)

Anteriorly directed ventral branch of the tracheal primordium that gives rise to the anterior portion of the lateral trunk in each tracheal metamere. It arises as the anterior side of a bifurcation at the ventral end of the tracheal primordium during stage 12. It fuses with posterior branch of the lateral trunk of the next segment to its anterior during stage 14 or 15.

Genes whose perturbation gives this phenotype (11):
- btl (breathless): btl<95> PMID:15848387
- dpy (dumpy): dpy<olvR> PMID:12973360
- elB (elbow B): elB<d47> PMID:12117809
- fang: fang<586> PMID:15848387
- hh (hedgehog): hh<8> PMID:11290298
- jing (jing): jing<1> (embryonic stage 15) PMID:21061018; jing<3> (embryonic stage 15) PMID:21061018
- noc (no ocelli): noc<d64> PMID:12117809
- pio (piopio): pio<2R-16> PMID:12973360
- pnt (pointed): pnt<Δ88> (embryonic stage 15) PMID:21061018; pnt<737> PMID:15848387
- sty (sprouty): sty<Δ5> PMID:9458049
- vvl (ventral veins lacking): vvl<dfr-E82> (embryonic stage 15) PMID:21061018

Identifier: FBbt:00000234
Synonyms: LTa
Parent terms: is a tracheal branch primordium; is a primary segmental tracheal branch primordium; part of tracheal lateral trunk primordium
